Organism: Homo sapiens
Source: Rat Genome Database disease ontology annotations
Evidence codes: IAGP association of genotype and phenotype; IGI genetic interaction

Genes annotated directly (6):
- AR (androgen receptor): IAGP PMID:10380986
- HTR1B (5-hydroxytryptamine receptor 1B): IAGP PMID:14714219
- ARFGEF1 (ARF guanine nucleotide exchange factor 1): IAGP from ClinVar PMID:25741868
- DRD4 (dopamine receptor D4): IGI PMID:17587443
- SLC6A4 (solute carrier family 6 member 4): IAGP from ClinVar; IAGP from ClinVar PMID:12869649; IAGP from ClinVar PMID:18792946; 2 more
- ACP1 (acid phosphatase 1): IAGP PMID:12231445

Disease: conduct disorder
A specific developmental disorder marked by a pattern of repetitive behavior wherein the rights of others or social norms are violated.
Identifier: DOID:12995
Synonyms: behavior disorder; conduct disorders
Parent terms: is a Attention Deficit and Disruptive Behavior Disorders
